Gene set: TG(18:1(9Z)/20:4(8Z,11Z,14Z,17Z)/22:6(4Z,7Z,10Z,13Z,16Z,19Z))
Species: Homo sapiens
Database: Harmonizome dataset HMDB Metabolites of Enzymes
Link: http://www.hmdb.ca/metabolites/HMDB50219
Set type: metabolite
Association: protein-metabolite associations by manual literature curation
Measurement: association by literature curation

Genes (34):
APOA1 APOA4 APOA5 APOB APOC3 APOE CD36 CEL CES1 CETP CPT1A CPT1B CPT2 DGAT1 DGAT2 LIPA LIPC LIPE LIPF LIPG LPL MGLL MOGAT1 MOGAT2 MOGAT3
MTTP P4HB PLB1 PNLIP PNLIPRP1 PNLIPRP2 PNPLA3 PNPLA4 SLC27A1
